Disease: Erythrokeratodermia variabilis
Species: Homo sapiens
Database: Orphanet rare diseases and associated genes
Identifier: ORPHA:317
Parent terms: is a Inherited non-syndromic ichthyosis; is a Erythrokeratoderma variabilis progressiva; is a Syndromic genetic cataract; is a Syndromic cataract

Associated genes (4):
- GJA1 (gap junction protein alpha 1): disease-causing germline mutation(s), PMID:25398053
- GJB3 (gap junction protein beta 3): disease-causing germline mutation(s), PMID:21564177
- GJB4 (gap junction protein beta 4): disease-causing germline mutation(s), PMID:23037955
- KDSR (3-ketodihydrosphingosine reductase): disease-causing germline mutation(s) (loss of function), PMID:28575652
